CDC7 (cell division cycle 7)
Homo sapiens, KEA3, ARCHS4.coexp library

Content: genes co-expressed with the kinase across public RNA-seq samples

Co-expressed genes (300):
AASS ABCE1 ANP32E APEX1 ARHGAP11A ASPM ATAD2 ATAD5 AURKA AURKB BARD1 BCAT1 BIRC5 BLM BRCA1 BRCA2 BUB1 BUB1B BUB3 CBX2 CBX3 CBX5 CCDC138 CCNA2 CCNB1
CCNB2 CCNF CCT2 CCT3 CCT4 CCT5 CCT6A CCT7 CCT8 CDC123 CDC20 CDC25A CDC25C CDC45 CDC6 CDCA2 CDCA5 CDCA7 CDCA7L CDCA8 CDK1 CENPE CENPF CENPH CENPN
CENPO CENPU CHAF1A CHEK1 CIP2A CKAP2 CKAP2L CKAP5 CKS1B CKS2 CLSPN CPSF3 CRIPTO CSE1L CTPS1 DARS2 DCP2 DDIAS DDX21 DEK DEPDC1 DEPDC1B DHFR DHX15 DHX9
DIAPH3 DLGAP5 DNA2 DNAJC9 DSCC1 DTL E2F8 ECT2 EIF1AX EIF2S3 EIF3E EIF3M EIF4E EPRS1 ERCC6L EXO1 EXOSC9 FANCB FANCD2 FANCI FANCL FBXO5 FEN1 FUBP1 G3BP1
GART GGCT GINS1 GINS2 GLO1 GMNN GMPS H2AZ1 HACD3 HASPIN HAUS1 HAUS6 HDAC2 HEATR1 HELLS HJURP HMGB1 HMGB2 HMGB3 HMMR HNRNPA1 HNRNPA2B1 HNRNPC HNRNPU HSP90AB1
HSPD1 IDH1 IGF2BP1 IGF2BP3 ILF2 IPO5 KIF11 KIF14 KIF18A KIF20A KIF20B KIF22 KIF23 KIF2C KIF4A KIFC1 KNSTRN KNTC1 KPNA2 L1TD1 LARS1 LBR LDHB LIN28B LIN9
LMNB1 MAD2L1 MASTL MCM10 MCM3 MCM4 MCM5 MCM6 MCM7 MDC1 MELK MIS18A MND1 MSH2 MSH6 MTHFD1 MYBL2 NAA15 NAE1 NAP1L1 NASP NCAPD2 NCAPD3 NCAPG NCAPG2
NCAPH NDC1 NDC80 NEIL3 NEMP1 NOL11 NOLC1 NONO NPM1 NR6A1 NUDT21 NUF2 NUP107 NUP155 NUP205 NUP43 NUSAP1 ORC1 PA2G4 PAICS PARP1 PARPBP PCLAF PCNA PHC1
PHF6 PLK1 PLK4 POLQ POLR3G PPIL1 PRC1 PRDX3 PRIM1 PRKDC PRMT5 PRPF40A PSAT1 PSIP1 PSMA4 PTGES3 QSER1 RACGAP1 RAD18 RAD51AP1 RAD54B RAD54L RAN RBBP4 RBBP7
RBBP8 RCC1 RCC2 RFC3 RFC4 RFC5 RIF1 RMI2 RNASEH2A RRM1 RRM2 RRP1B RUMY4 SAE1 SALL4 SASS6 SEPHS1 SERBP1 SET SF3A3 SINHCAF SKA3 SKP2 SLC16A1 SMARCC1
SMC1A SMC2 SMC3 SMC4 SNRNP40 SPAG5 SPDL1 SRP9 SRSF1 SRSF10 SSB SSRP1 STIL SUMO1 SUMO2 SUPT16H SUV39H2 SYNCRIP TARS1 TCP1 TERF1 TFAM TICRR TIMELESS TMEM97
TMPO TOP2A TPX2 TRIP13 TTF2 TTK TUBA1B TUBB TYMS U2SURP UBA2 UBE2T UNG USP1 USP44 VRK1 WDHD1 WDR76 XPO1 XRCC5 XRCC6 ZIC2 ZNF146 ZWILCH ZWINT
